# fatty acid ligase activity

Organism: Sus scrofa
Source: Gene Ontology annotations
Aspect: molecular function
Evidence codes: IBA biological aspect of ancestor; IEA electronic annotation

Catalysis of the ligation of a fatty acid to an acceptor, coupled to the hydrolysis of ATP.

Genes annotated directly (4):
- ACSM3 (acyl-CoA synthetase medium chain family member 3): enables, IBA; IEA
- ACSM5 (acyl-CoA synthetase medium chain family member 5): enables, IBA
- ACSM4 (acyl-CoA synthetase medium-chain family member 4): enables, IBA
- LOC100510957 (acyl-CoA synthetase medium chain family member 2B): enables, IBA

Further genes annotated to more specific terms (18):
SLC27A1, ACSBG2, ACSS1, SLC27A5, ACSS3, ACSL5, ACSL4, ACSS2, ACSL3, SLC27A6, SLC27A3, ACSF3, SLC27A4, ACSL6, ACSF2, ACSBG1, ACSL1, SLC27A2

Identifier: GO:0015645
Synonyms: fatty-acid ligase activity
Parent terms: is a acid-thiol ligase activity; is a ATP-dependent activity
Child terms with annotated genes: fatty acid-CoA ligase activity (22)
